GO term: negative regulation of neuroinflammatory response
Species: Gallus gallus
Database: Gene Ontology annotations
Description: Any process that stops, prevents or reduces the frequency, rate or extent of neuroinflammatory response.
Identifier: GO:0150079
Parent terms: is a negative regulation of inflammatory response; is a regulation of neuroinflammatory response
Regulates: negatively regulates neuroinflammatory response
Child terms with annotated genes: negative regulation of astrocyte activation (1); negative regulation of microglial cell activation (3)
Aspect: biological process
Evidence codes: IBA biological aspect of ancestor; IEA electronic annotation; ISS sequence or structural similarity

Genes annotated directly (4):
- IGF1 (insulin like growth factor 1): involved in, IEA
- NR1D1 (nuclear receptor subfamily 1 group D member 1): involved in, IEA
- TREM2 (triggering receptor expressed on myeloid cells 2): involved in, IEA
- SBNO1 (strawberry notch homolog 1): involved in, ISS

Genes annotated directly: involved in, IBA (4):
- TNFRSF1B (TNF receptor superfamily member 1B)
- CD200L (CD200 molecule-like)
- CD200 (CD200 molecule)
- LOC770026 (OX-2 membrane glycoprotein-like)

Further genes annotated to more specific terms (2):
SYT11, CST7
